Organism: Homo sapiens
Source: miEAA, NPInter precursor

microRNAs (1):
- hsa-mir-26a-1

microRNA set: TBC1D16
